# Smith-McCort dysplasia

Organism: Homo sapiens
Source: Alliance of Genome Resources disease annotations
Evidence codes: IEA electronic annotation

A Dyggve-Melchior-Clausen disease that is characterized by short limbs and a short trunk with a barrel-shaped chest.

Associated genes (10):
- DYM (dymeclin): implicated via orthology, IEA based on Dym (Mmu)
- RAB10 (RAB10, member RAS oncogene family): implicated via orthology, IEA based on SEC4 (Sce)
- RAB12 (RAB12, member RAS oncogene family): implicated via orthology, IEA based on SEC4 (Sce)
- RAB13 (RAB13, member RAS oncogene family): implicated via orthology, IEA based on SEC4 (Sce)
- RAB3A (RAB3A, member RAS oncogene family): implicated via orthology, IEA based on SEC4 (Sce)
- RAB3B (RAB3B, member RAS oncogene family): implicated via orthology, IEA based on SEC4 (Sce)
- RAB3C (RAB3C, member RAS oncogene family): implicated via orthology, IEA based on SEC4 (Sce)
- RAB3D (RAB3D, member RAS oncogene family): implicated via orthology, IEA based on SEC4 (Sce)
- RAB8A (RAB8A, member RAS oncogene family): implicated via orthology, IEA based on SEC4 (Sce)
- RAB8B (RAB8B, member RAS oncogene family): implicated via orthology, IEA based on SEC4 (Sce)

Further genes annotated to more specific terms (1):
RAB33B

Identifier: DOID:0060247
Synonyms: SMC
Parent terms: is a Dyggve-Melchior-Clausen disease
Child terms with annotated genes: Smith-McCort dysplasia 1 (1); Smith-McCort dysplasia 2 (1)
